Organism: Homo sapiens
Source: DGIdb

Targets (16):
- GABRG3 (gamma-aminobutyric acid type A receptor subunit gamma3): positive modulator; ChEMBL
- GABRG1 (gamma-aminobutyric acid type A receptor subunit gamma1): positive modulator; ChEMBL
- GABRB2 (gamma-aminobutyric acid type A receptor subunit beta2): positive modulator; ChEMBL
- GABRA6 (gamma-aminobutyric acid type A receptor subunit alpha6): positive modulator; ChEMBL
- GABRA5 (gamma-aminobutyric acid type A receptor subunit alpha5): positive modulator; ChEMBL
- GABRB1 (gamma-aminobutyric acid type A receptor subunit beta1): positive modulator; ChEMBL
- GABRG2 (gamma-aminobutyric acid type A receptor subunit gamma2): positive modulator; ChEMBL
- GABRA1 (gamma-aminobutyric acid type A receptor subunit alpha1): positive modulator; ChEMBL
- GABRD (gamma-aminobutyric acid type A receptor subunit delta): positive modulator; ChEMBL
- GABRA4 (gamma-aminobutyric acid type A receptor subunit alpha4): positive modulator; ChEMBL
- GABRQ (gamma-aminobutyric acid type A receptor subunit theta): positive modulator; ChEMBL
- GABRB3 (gamma-aminobutyric acid type A receptor subunit beta3): positive modulator; ChEMBL
- GABRA3 (gamma-aminobutyric acid type A receptor subunit alpha3): positive modulator; ChEMBL
- GABRE (gamma-aminobutyric acid type A receptor subunit epsilon): positive modulator; ChEMBL
- GABRP (gamma-aminobutyric acid type A receptor subunit pi): positive modulator; ChEMBL
- GABRA2 (gamma-aminobutyric acid type A receptor subunit alpha2): positive modulator; ChEMBL

Compound: FLURAZEPAM HYDROCHLORIDE
